Organism: Mus musculus (genes given as human orthologs)
Source: Harmonizome dataset MPO Gene-Phenotype Associations
Set type: phenotype
Association: gene-phenotype associations from phenotyping studies of knockout mice
Measurement: association by various assays depending on phenotype

Genes (24):
ADAMTS1, ADCY6, AGT, AKR1B1, AQP1, BSND, CLTRN, CYBB, DRD3, GUCA2B, HSD11B2, MAS1, PTGER1, SCTR, SLC12A1, SLC12A3, SPP1, STK39, TGFB1, UMOD, UPK2, VAV2, VAV3, WNK1

Set: decreased urine sodium level
lower than normal amount of sodium in the urine (Mammalian Phenotype Ontology, MP_0006317)
Link: http://www.informatics.jax.org/searches/Phat.cgi?id=MP:0006317
